# microtubule depolymerization (GO:0007019)

Organism: Rattus norvegicus
Source: miEAA, GO Annotations indirect mature

microRNAs (6):
rno-miR-133a-3p, rno-miR-133a-5p, rno-miR-133b-3p, rno-miR-141-3p, rno-miR-26b-5p, rno-miR-30c-5p
